LGI3 (Homo sapiens): relations recorded in MSigDB transcription factor motif sets

LGI3 has its expression controlled by AR; JUN; LEF1; NFE2L2; NR3C1; REPIN1; TCF3; ZBTB14.